Organism: Mus musculus
Source: Alliance of Genome Resources disease annotations
Evidence codes: IEA electronic annotation

Associated genes (7):
- Ang (angiogenin, ribonuclease, RNase A family, 5): implicated via orthology, IEA based on ANG (Hsa)
- Ang2 (angiogenin, ribonuclease A family, member 2): implicated via orthology, IEA based on ANG (Hsa)
- Ang3 (angiogenin, ribonuclease A family, member 3): implicated via orthology, IEA based on ANG (Hsa)
- Ang4 (angiogenin, ribonuclease A family, member 4): implicated via orthology, IEA based on ANG (Hsa)
- Ang5 (angiogenin, ribonuclease A family, member 5): implicated via orthology, IEA based on ANG (Hsa)
- Ang6 (angiogenin, ribonuclease A family, member 6): implicated via orthology, IEA based on ANG (Hsa)
- Tardbp (TAR DNA binding protein): implicated via orthology, IEA based on TARDBP (Hsa)

Disease: amyotrophic lateral sclerosis type 9
An amyotrophic lateral sclerosis that has material basis in mutation in the ANG gene on chromosome 14.
Identifier: DOID:0060200
Synonyms: ALS9; amyotrophic lateral sclerosis 9
Parent terms: is a amyotrophic lateral sclerosis
